GPCRs, Class B Secretin-like(Homo sapiens)
Homo sapiens, Harmonizome dataset WikiPathways Pathways 2014

Link: http://www.wikipathways.org/instance/WP334_r79716
Set type: pathway

Genes (23):
- ADCYAP1R1 (ADCYAP receptor type I)
- ADGRE1 (adhesion G protein-coupled receptor E1)
- ADGRE2 (adhesion G protein-coupled receptor E2)
- ADGRE5 (adhesion G protein-coupled receptor E5)
- ADGRG2 (adhesion G protein-coupled receptor G2)
- ADGRL1 (adhesion G protein-coupled receptor L1)
- ADGRL2 (adhesion G protein-coupled receptor L2)
- ADGRL3 (adhesion G protein-coupled receptor L3)
- ADGRL4 (adhesion G protein-coupled receptor L4)
- CALCR (calcitonin receptor)
- CALCRL (calcitonin receptor like receptor)
- CRHR1 (corticotropin releasing hormone receptor 1)
- CRHR2 (corticotropin releasing hormone receptor 2)
- GCGR (glucagon receptor)
- GHRHR (growth hormone releasing hormone receptor)
- GIPR (gastric inhibitory polypeptide receptor)
- GLP1R (glucagon like peptide 1 receptor)
- GLP2R (glucagon like peptide 2 receptor)
- PTH1R (parathyroid hormone 1 receptor)
- PTH2R (parathyroid hormone 2 receptor)
- SCTR (secretin receptor)
- VIPR1 (vasoactive intestinal peptide receptor 1)
- VIPR2 (vasoactive intestinal peptide receptor 2)
